Organism: Homo sapiens
Source: Orphanet rare diseases and associated genes

Associated genes (2):
- TGM5 (transglutaminase 5): disease-causing germline mutation(s), PMID:9767297
- CSTA (cystatin A): disease-causing germline mutation(s), PMID:26684698

Disease: Acral peeling skin syndrome
A rare peeling skin syndrome characterized by superficial peeling of the skin predominantly affecting the dorsa of the hands and feet.
Identifier: ORPHA:263534
Parent terms: is a Peeling skin syndrome
